Organism: Sus scrofa
Source: Gene Ontology annotations
Aspect: molecular function
Evidence codes: IEA electronic annotation

Genes annotated directly (1):
- UFL1: enables, IEA

GO term: UFM1 ligase activity
Catalysis of the transfer of UFM1 to a substrate protein via the reaction X-UFM1 + S = X + S-UFM1, where X is either an E2 or E3 enzyme, the X-UFM1 linkage is a thioester bond, and the S-UFM1 linkage is an isopeptide bond between the C-terminal amino acid of UFM1 and the epsilon-amino group of lysine residues in the substrate.
Identifier: GO:0061666
Parent terms: is a ubiquitin-like protein ligase activity; is a UFM1 transferase activity
